MP_DECREASED_PERCENT_BODY_FAT_BODY_WEIGHT
Mus musculus, MSigDB 2026.2.Mm, Mammalian Phenotype Ontology

less fat, relative to controls, expressed as a percentage of total body weight

Exact source: MP:0005459

Members (82):
Adcy3, Adipor2, Agpat1, Agpat2, Akap9, Akt1, Alkal2, Angptl8, Arhgef11, Arid5b, Arrdc3, Arsb, Arv1, Bcat2, Cd36, Cebpb, Chd7, Clps, Cltrn, Cnot3, Cnr1, Col1a1, Col2a1, Creb3, Crebbp,
Ddr2, Dgat1, Dnajc3, Dok1, Duox2, Eif2b5, Esrra, Fto, Gnas, Gpam, Gpr21, Gpr50, Gsk3a, Hmga2, Idua, Irs1, Irx3, Kat6b, Klf3, Lgals12, Lmna, Lypd3, Maf1, Mapk8, Mark2,
Mc2r, Mchr1, Mogat2, Mstn, Ncor1, Nsun2, Pck1, Pcna, Pde3b, Pfas, Pip4k2b, Pknox1, Plin1, Pnlip, Pnrc2, Prkar2b, Ptpn1, Rbl1, Rgn, Scd1, Sdc3, Sertad2, Sis, Slc30a7, Slurp1,
Slurp2, Sox9, Tlr4, Tnf, Tsc22d3, Umod, Zfp217
